COR-L279
Homo sapiens, Harmonizome dataset Sanger Dependency Map Cancer Cell Line Proteomics

cell line derived from Small Cell Lung Carcinoma Metastasis (Cell Model Passports, SIDM00511)

Link: https://cellmodelpassports.sanger.ac.uk/passports/SIDM00511
Set type: cell line
Association: gene-cell line associations by differential expression of genes across cell lines
Measurement: protein expression by mass spectrometry

Higher abundance (100):
ABAT ACTL6A ACYP1 ADD2 BLMH BSDC1 C5orf22 CACTIN CC2D1A CCDC88C CDK4 CDKN2C CEP170 CIRBP CREB1 CSNK1E DLX6 DNAJB4 DUSP23 EIF2B4 EIF5A ELAVL2 ENSA ESYT1 FAM91A1
FBXO22 FUS FXR2 GCA GCDH GDI1 GGCT GNG2 GOLPH3 GSK3B H1-1 HAGH IGFBP2 IRGQ ITPK1 KHDRBS1 KIF5C KLC1 KLC2 LIG3 LIMCH1 LPL LUC7L MACF1 MAEA
MAP1B MAP2 MAP3K3 MAPKAPK5 MAPRE3 MTA1 MYL6B NFYB NIPBL OXCT1 PAIP1 PCSK1 PEG10 PFN2 PODXL2 PPDPF PPM1L PRKCI PRR36 PSMF1 RAB3A RAD23A RBM10 RBM15B REPS1
RNASEL RNF126 RPS27A SCG2 SEMA5A SERPINB8 SERPINI1 SFXN2 SGTA SMARCA4 SPC24 SRSF4 STK39 STXBP1 SVIP TAGLN3 TBCC TRC-GCA13-1 TRIP13 TSPAN13 TUBB2B UBQLN2 WDR70 YBX2 ZNRF2

Lower abundance (100):
ALG5, LRCH1, XPNPEP3, ARHGAP8, VAMP7, ZNF185, CTBP2, PLEKHA7, DCTD, VDAC1, PHF2, SRR, ZNF800, CLN6, TNFAIP8, ARF6, TMSB4Y, RSBN1L, TRNT1, NAT14, IDH3B, TAF6, TIMM10B, DIMT1, GTPBP4,
HEBP1, TCOF1, CHID1, SRBD1, GPX8, NDUFA10, SYVN1, IRS4, PTPRA, TM9SF3, MRPS16, RAB34, IL1RAP, ACOX1, FBLL1, MRPS33, EIF1AX, COX20, SPG7, EARS2, CLPX, LIMD2, UTP6, MTMR14, MAT2B,
RPS6KA4, MRPL33, USP28, DDX60, METTL15, POLR2G, ADAM17, HDAC6, RPL37, ZNF22, FXN, SLC38A2, LAMTOR3, MAF1, ASB2, REL, VMA21, RCL1, C11orf98, MRPS18C, MAGT1, TAPBP, PHAX, MCL1, GLTP,
GNL3L, TM9SF2, ASTN1, PRKCD, RILPL1, FXYD3, GAR1, SLC29A1, TXNRD2, ATAD3B, TNFRSF10A, MTERF3, EEFSEC, AHNAK2, LACTB, NDUFS5, CKAP2L, ADD3, PAK1IP1, MRPS17, ATG2A, TINAGL1, MRPL32, STK38, CEBPZ
